Organism: Xenopus tropicalis
Source: Gene Ontology annotations
Aspect: biological process
Evidence codes: ISS sequence or structural similarity

Genes annotated directly (1):
- has2 (hyaluronan synthase 2): acts upstream of or within, ISS

GO term: renal water absorption
A renal system process in which water is taken up from the collecting ducts and proximal and distal loops of the nephron. In non-mammalian species, absorption may occur in related structures.
Identifier: GO:0070295
Synonyms: nephron water absorption; renal water reabsorption
Parent terms: is a renal water transport; is a renal absorption
